Phenotype: perineal hypospadia
Species: Mus musculus
Database: Mouse Genome Informatics, Mammalian Phenotype annotations of single-gene genotypes
Description: a form of male hypospadia where the scrotum is abnormally divided (bifid) and the male urethral opening is located in the perineal region along the center of the divided sac
Identifier: MP:0031300
Parent terms: is a hypospadia

Genes whose perturbation gives this phenotype (2):
- Fgf10 (fibroblast growth factor 10): Fgf10<tm1Ska>/Fgf10<tm1Ska> PMID:15234214
- Fgfr2 (fibroblast growth factor receptor 2): Fgfr2<tm1.1Dsn>/Fgfr2<tm1.1Dsn> PMID:15234214
